cell division failure WBPhenotype:0000417
Caenorhabditis elegans, WormEnrichr library Phenotypes WormBase 2018

Set type: genes associated with a phenotype

Genes (11):
lin-16, mab-5, Y53F4B.40, lin-14, dli-1, egl-27, gpa-16, sep-1, lin-5, rfc-3, goa-1
